Transcription factor: MYB32 (AT4G34990)
Species: Arabidopsis thaliana
Database: AGRIS AtRegNet

Confirmed direct targets, PMID 25533953 (1):
PGSIP3
